NSM
Caenorhabditis elegans, WormBase anatomy annotations

Neuron class of two pharyngeal neurosecretory-motor neurons.

Identifier: WBbt:0003666
Parent terms: is a pharyngeal neuron; is a serotonergic neuron; part of metacorpus
Child terms with annotated genes: NSMR (78); NSML (253)

Genes expressed here: enriched, WBPaper00045974 (1853):
aak-2, abhd-5.1, abhd-5.2, abt-4, acly-1, acr-10, acr-12, acr-19, acr-24, act-4, actl-1, add-1, adm-4, adr-1, adss-1, aex-2, aex-5, ags-3, ain-1, akir-1, aldo-1, aldo-2, alg-1, alg-2, algn-3,
algn-5, algn-9, alh-6, alh-7, alh-8, alkb-7, alkb-8, amx-2, anat-1, ani-3, aps-2, aptf-2, aqp-5, ard-1, arf-1, arf-6, ari-1.3, ari-1.4, arid-1, arl-8, arp-1, arr-1, arrd-19, arx-3, arx-5,
atat-2, atg-7, atgp-1, atp-4, atp-5, atrn-1, attf-2, azin-1, B0198.3, B0205.5, B0228.6, B0228.7, B0280.11, B0303.7, B0336.7, B0350.76, B0361.4, B0432.9, B0457.6, B0554.2, baf-1, bag-1, basl-1, bath-10, bath-23,
bath-37, bath-39, bath-40, bcl-11, bcmo-2, BE10.5, bed-1, best-11, best-19, best-26, bir-1, blos-2, blos-8, bpl-1, btb-13, btb-19, btb-20, bud-31, bug-1, bus-4, C01A2.4, C01G10.18, C01G10.9, C02B8.7, C02F5.10,
C03A3.1, C03E10.1, C03F11.2, C03H5.4, C03H5.6, C04A11.1, C04G2.5, C04H4.1, C04H5.1, C05C8.1, C05D9.4, C05E11.3, C05E11.7, C05E4.12, C06B3.1, C06B8.11, C06B8.3, C06C6.1, C06E4.5, C07A9.9, C07D10.1, C07G3.10, C07H6.2, C08B6.14, C08B6.8,
C08F1.8, C08G5.7, C09B8.4, C09B9.7, C09D8.4, C09E7.5, C09F9.1, C09G1.4, C09G9.3, C10B5.3, C10E2.5, C10G11.10, C10G8.2, C10G8.3, C11D2.7, C11H1.7, C13A2.10, C13A2.11, C13A2.4, C13F10.7, C14A11.2, C14A11.5, C14A4.12, C14A6.12, C14A6.16,
C14A6.5, C15C6.3, C15F1.8, C15H11.10, C16A3.5, C16E9.2, C17B7.9, C17H11.6, C17H12.10, C18B2.4, C18G1.9, C18H7.4, C24D10.4, C24H12.2, C24H12.7, C24H12.8, C25A11.10, C25G4.2, C25H3.7, C26C6.8, C26E6.1, C27A12.4, C27D8.4, C29E4.15, C29F7.3,
C29F9.5, C29F9.8, C29H12.6, C30A5.10, C30A5.4, C30E1.4, C30H6.8, C31H1.5, C32B5.15, C33F10.11, C33F10.8, C34D4.3, C34F6.5, C35A11.2, C35D10.1, C35D10.3, C35E7.11, C36C5.12, C36F7.5, C37A5.11, C37C3.11, C37C3.2, C37H5.13, C38C3.8, C39B10.4,
C39F7.1, C41G11.18, C42C1.3, C42D4.13, C44C10.10, C46F11.6, C46H11.10, C46H3.2, C47B2.2, C47E8.11, C48B6.9, C49D10.7, C49F5.6, C49G7.10, C50D2.6, C50F4.6, C50F7.9, C52D10.3, C52E4.7, C53C11.1, C53D5.1, C54C8.12, C54G6.3, C55A1.1, C55B6.4,
C55C3.4, C56E6.4, caap-1, cacn-1, cah-6, cal-6, calf-1, cap-2, ccar-1, ccb-1, ccct-1, ccep-97, ccf-1, cct-2, CD4.8, cdf-1, cdh-9, cdka-1, cdr-6, cebp-1, cec-6, ced-1, ceh-21, ceh-39, ceh-58,
ceh-88, ceh-89, ces-1, cfz-2, cgef-1, chc-1, chil-17, chil-20, chil-3, chpf-1, chtl-1, ckk-1, ckr-1, cle-1, clec-101, clec-105, clec-107, clec-113, clec-127, clec-128, clec-132, clec-171, clec-176, clec-183, clec-202,
clec-208, clec-211, clec-219, clec-236, clec-239, clec-244, clec-247, clec-250, clec-258, clec-43, clec-58, clec-74, clec-97, clec-99, cln-3.2, clp-10, clpf-1, clpr-3, cls-2, cls-3, cnt-2, coa-1, cogc-3, coh-1, col-140,
col-154, col-160, col-42, copd-1, coq-1, cox-19, cox-6B, cpi-2, cpn-1, cpna-4, cpna-5, cpt-1, cpt-2, cpx-1, crh-1, crtc-1, csn-6, ctn-1, cul-2, cul-3, cutl-10, cyc-2.1, cyn-1, cyn-3, cyn-6,
cyp-31A2, cyp-33C8, cyp-34A1, cysl-1, cyy-1, D1014.2, D1025.1, D1053.3, D1081.4, D2024.5, D2062.1, D2085.7, daam-1, daf-1, daf-14, daf-19, daf-37, daf-5, daf-8, daf-9, dct-1, ddo-3, ddx-15, dep-1, dgk-1,
dgk-2, dgk-5, dgn-1, dgs-1, dhcr-7, dhhc-14, dhs-9, die-1, dip-2, dlgr-1, dmsr-12, dmsr-3, dmsr-8, dnbp-1, dnc-6, dnj-12, dnj-13, dnj-16, dnj-21, dnj-25, dnj-4, dop-4, dos-3, dot-1.2, dot-1.3,
dot-1.4, dot-1.5, dpf-5, dpff-1, dpy-18, dpy-20, dpy-30, drap-1, drn-1, drp-1, dsb-3, dsbn-1, dss-1, dtmk-1, duox-2, dyci-1, dyf-4, dyn-1, E02C12.12, E02H9.6, E03H4.2, E03H4.8, eak-4, eak-6, eakr-1,
eakr-2, eakr-3, ebp-2, ecps-1, EEED8.4, efl-1, efn-2, efn-4, efr-3, EGAP9.4, egas-2, egl-10, egl-21, egl-26, egl-30, egl-38, egl-4, egl-43, ehs-1, eif-1.A, eif-2A, eif-2alpha, eif-2Balpha, eif-3.H, eif-3.I,
eif-3.K, elks-1, elof-1, emr-1, end-1, enol-1, ensa-1, enu-3.2, epac-1, epc-1, epg-6, ephx-1, epic-1, erh-2, eri-3, eri-9, ess-2, evl-20, exc-7, exl-1, exos-9, F01G4.6, F02E9.7, F02H6.3, F02H6.6,
F07F6.2, F07F6.8, F07G6.2, F07G6.8, F07H5.13, F08D12.12, F08F3.1, F09C12.8, F09G8.7, F10C1.1, F10D11.4, F10D11.5, F10E7.11, F10E7.5, F10E7.9, F10G2.7, F11C1.7, F12F6.15, F13E6.1, F14B6.2, F14F8.8, F14F9.8, F14H12.7, F14H3.14, F15A4.10,
F15A8.1, F16F9.1, F16G10.1, F16G10.5, F16G10.6, F16G10.7, F16G10.8, F17C11.11, F18A11.5, F18E9.1, F18H3.1, F19C6.2, F20E11.5, F21D12.3, F21E9.2, F22F1.3, F22G12.4, F22H10.1, F22H10.5, F23F1.5, F23H12.3, F25H2.14, F26B1.1, F26D2.13, F26D2.14,
F26F12.2, F26F2.7, F26F4.5, F26F4.6, F27B3.8, F27E5.3, F27E5.7, F28C10.3, F28C10.4, F28E10.1, F28E10.5, F29A7.3, F29B9.1, F29B9.11, F29B9.5, F29G9.7, F30A10.11, F30A10.14, F30A10.3, F30F8.9, F31D4.2, F31E3.2, F31F6.1, F32D1.3, F32D8.15,
F32H2.10, F33D11.1, F33D11.10, F33E11.3, F33E2.6, F34D10.4, F34D6.1, F35A5.8, F35E8.9, F35G12.5, F35H12.1, F35H12.6, F36A4.2, F36A4.3, F36D4.4, F36G3.3, F36G9.15, F36H12.17, F37A4.5, F37A8.5, F38A1.6, F38B2.4, F38B6.7, F38B7.3, F38C2.1,
F39B2.5, F39H12.3, F40A3.4, F40B5.2, F40E12.1, F40F8.1, F40G12.2, F40G9.8, F40H3.7, F41D3.11, F42A9.6, F43C11.12, F43C11.2, F43G6.7, F44E2.8, F44E5.1, F44E5.3, F44F1.4, F44G3.7, F45D11.5, F45E12.5, F46B3.1, F46B3.19, F46B6.13, F46C5.2,
F46F5.10, F46F5.14, F46G11.4, F46H5.5, F47B10.6, F47B10.8, F47B7.6, F47B8.2, F47B8.8, F47C12.6, F47C12.7, F47G4.4, F48E3.2, F48E8.3, F48F7.3, F48F7.5, F49A5.10, F49B2.3, F49B2.7, F49E11.2, F49E11.8, F49E8.6, F49F1.9, F52A8.1, F52B10.3,
F52E1.5, F52E4.5, F53B1.3, F53B1.9, F53C11.4, F53C3.11, F53C3.3, F53C3.4, F53C3.5, F53C3.6, F53E10.5, F53F10.6, F53F10.8, F53F8.5, F53F8.6, F54A3.2, F54B11.5, F54C8.7, F54C9.7, F54D1.6, F54G2.1, F55A3.2, F55C9.3, F55F8.7, F55G7.4,
F55H2.5, F56A6.5, F56B3.2, F56B3.9, F56C3.7, F57A8.1, F57C2.5, F57C9.6, F58D5.5, F58E1.13, F58F9.8, F58G1.2, F58G1.3, F58H1.5, F59A1.6, F59A6.4, F59B10.5, F59B10.6, F59B2.14, F59H6.2, famk-1, far-1, fbxa-126, fbxa-13, fbxa-140,
fbxa-149, fbxa-152, fbxa-153, fbxa-16, fbxa-222, fbxa-224, fbxa-3, fbxa-37, fbxa-80, fbxb-103, fbxb-105, fbxb-18, fbxb-33, fbxb-36, fbxb-37, fbxb-40, fbxb-45, fbxb-47, fbxb-63, fbxb-77, fbxb-78, fbxb-82, fbxb-85, fbxb-91, fbxc-32,
fbxc-41, fbxc-57, fbxl-3, fbxo-11.2, fdgt-1, fdps-1, fdx-2, figl-1, fis-2, fkb-6, fkh-7, fld-1, flp-15, flp-16, flp-22, flp-26, flp-33, flp-5, flp-9, fnta-1, folr-1, fox-1, frm-8, fum-1, fust-1,
fut-3, fut-8, fzr-1, gadr-1, gap-2, gbf-1, gcn-2, gcsh-2, gdh-1, gegf-1, gei-17, gex-2, gfat-2, gid-7, gip-1, gipc-2, glam-4, glb-11, glb-24, glb-33, glb-9, glc-2, glc-3, glc-4, glct-4,
gldi-8, glel-1, gln-3, glr-7, gly-16, gly-4, gmd-2, gmpr-1, gnrr-1, got-1.2, gpaa-1, gpb-2, gpcp-2, gpd-3, gpdh-1, gphr-1, gpr-158, gras-1, grk-1, grk-2, grl-11, grl-14, grl-2, grl-27, grl-28,
grld-1, gsk-3, gst-1, gst-30, gsy-1, gtf-2H2C, gtnt-56, gut-2, gyf-1, H01G02.4, H05C05.2, H06H21.11, H06I04.5, H09F14.1, H10D18.5, H10E21.5, H12D21.5, H12I13.1, H20J04.6, H28G03.2, har-1, hda-2, hda-3, hel-1, helq-1,
henn-1, hex-3, hid-1, hil-1, hil-2, hil-3, hil-4, his-24, his-35, his-37, his-41, his-48, his-59, his-6, his-60, his-61, his-62, his-63, his-67, his-7, his-71, hlh-14, hlh-15, hmg-11, hmg-12,
hmp-2, hot-2, hot-8, hot-9, hpl-2, hpo-10, hrde-2, hrpf-1, hrpf-2, hrpk-1, hsd-1, hsp-1, hsp-110, hsp-16.2, hsp-16.41, hsp-70, hst-3.1, hum-6, hut-1, hyls-1, icd-1, icd-2, idhg-1, idpb-3, ife-3,
ife-4, ift-43, ilcr-1, ima-3, imb-2, immt-1, imp-1, imp-2, inos-1, ins-1, ins-17, ins-38, ins-8, inso-1, inx-19, ipp-5, irg-2, irk-3, irld-15, irld-37, irld-46, irld-67, istr-1, ivns-1, jac-1,
jamp-1, jip-1, jkk-1, jmjd-1.2, jmjd-2, K01G5.10, K02D10.1, K02F6.7, K03B4.2, K03D7.8, K03H1.11, K03H1.9, K03H6.5, K04F1.1, K05C4.10, K05C4.5, K07A1.15, K07A1.5, K07E8.1, K07F5.12, K07F5.15, K07H8.7, K08C9.9, K08E4.7, K08E7.6,
K08F4.5, K08H2.3, K09C6.3, K09E9.4, K09F5.4, K09F6.10, K10B2.4, K10C2.6, K10C2.7, K10C2.8, K10C8.4, K10D11.7, K10G4.10, K10G9.2, K10H10.7, K10H10.9, K11C4.2, K11D12.8, K11D2.4, K11H12.8, K11H12.9, K12H6.10, kap-1, kcnl-1, kcnl-2,
kdp-1, kin-1, kin-10, kin-14, kin-33, klp-7, klu-1, klu-2, kpc-1, ksr-1, kvs-3, lap-1, lbp-1, lbp-9, lec-1, lec-3, let-526, let-92, lev-1, lev-11, lgc-57, lgg-1, lido-10, lido-11, lido-12,
lido-2, lido-4, lido-9, lin-10, lin-14, lin-17, lin-2, lin-28, lin-33, lin-40, lin-65, lin-7, lin-8, lir-2, lmn-1, lntl-1, lpd-9, lron-3, lsm-7, lst-2, lst-4, lsy-13, lsy-2, lsy-27, luc-7L3,
lurp-1, lury-1, lys-5, lys-9, M01B12.4, M01B2.10, M01E5.1, M02B1.3, M03F8.6, M04F3.4, M05B5.1, M05D6.8, M106.7, M117.1, M151.7, M163.10, M163.6, M176.11, mab-10, mac-1, madd-3, mag-1, magu-3, mals-1, map-2,
math-1, math-15, math-2, math-30, math-32, math-46, math-49, mbf-1, mboa-2, mboa-3, mct-4, mdh-1, mdt-17, mec-12, mef-2, meic-1, mek-2, mel-46, men-1, mev-1, mfsd-12, mfsd-6, mgl-2, mgl-3, mgrn-1,
mics-1, micu-3, mig-10, mihp-2, mir-8199, miro-1, mkk-4, mltn-4, mob-3, mob-4, mod-1, molo-1, mpc-2, mpz-4, mrg-1, mrp-1, mrpl-17, mrpl-18, mrpl-22, mrpl-34, mrpl-48, mrpl-54, mrpr-1, mrps-18.C, mrps-30,
mrps-6, msa-1, msrp-5, mstr-1, mtcu-1, mtm-9, mtrr-1, mtx-2, mutd-1, mvk-1, nab-1, nars-1, ncbp-2, nck-1, ncs-1, ncs-5, ndab-2, ndk-1, ndrr-2, ndua-1, ndua-7, ndub-2, ndub-6, nduc-2, nduf-7,
ndx-1, ndx-6, ndx-9, nep-11, nep-21, nex-2, nhl-3, nhr-116, nhr-123, nhr-128, nhr-130, nhr-136, nhr-15, nhr-17, nhr-183, nhr-20, nhr-21, nhr-218, nhr-228, nhr-241, nhr-243, nhr-265, nhr-4, nhr-40, nhr-42,
nhr-46, nhr-49, nhr-56, nhr-66, nhr-84, nhx-5, nipi-3, nish-1, nlf-1, nlp-13, nlp-15, nlp-20, nlp-21, nlp-40, nlr-1, nmgp-1, nmt-1, nmur-3, nog-1, nol-56, nol-9, nosr-1, npax-4, npp-11, npp-16,
npp-23, npp-26, npr-17, npr-19, npr-2, npr-33, npr-6, npr-7, npr-8, nra-1, nra-2, nse-4, nsf-1, nspc-17, nsph-1.1, nsph-2, nsph-3.1, nssp-12, nssp-22, nssp-28, nssp-42, nssp-57, nssp-7, nssp-90, nstp-1,
nstp-7, nte-2, ntl-2.1, ntl-3, nuo-4, nuo-6, nurf-1, nxf-1, oac-18, oac-38, oac-44, oaz-1, odr-7, oga-1, ogdh-1, osta-3, otub-1, otub-2, pals-22, pals-30, paqr-2, par-6, pars-2, pas-1, pas-6,
pat-6, pbs-5, pbs-6, pcdr-1, pcf-11, pcyt-2.1, pde-4, pde-6, perm-3, pes-4, pfd-2, pfd-3, pfk-1.1, pfn-1, pfn-2, pfs-2, pghm-1, pgk-1, pha-4, phat-8, phb-1, pifk-1A, pigw-1, pisy-1, plpp-1.1,
plr-1, pmlr-1, popl-4, pph-2, ppm-1.H, ppm-2, pqe-1, pqn-27, pqn-59, prdx-6, prhg-1, pro-1, psd-1, ptl-1, ptp-3, ptrg-1, pugs-7, pygl-1, R01E6.7, R02F11.3, R02F2.7, R03E9.2, R04E5.9, R05A10.7, R05G9.1,
R05H5.7, R06B9.5, R06C1.4, R07B1.6, R08A2.1, R09E10.9, R09H3.3, R102.7, R105.1, R107.2, R107.5, R10D12.8, R10E11.6, R10H10.7, R12E2.6, R13A5.11, R13H4.5, R144.13, R144.6, R148.3, R160.2, R160.6, R166.2, R166.3, R52.4,
rab-10, rab-14, rab-19, rab-39, rab-6.2, rab-8, rad-23, rap-2, ras-1, rbm-26, rbx-1, rcan-1, rde-12, rde-8, rege-1, rep-1, ret-1, rga-1, rgs-4, rgs-9, ric-7, rig-4, rig-6, rilp-1, rimb-1,
rnp-4, rnp-5, rnr-2, rom-1, rpap-3, rpb-6, rpb-7, rpl-11.1, rpm-1, rpn-7, rps-12, rps-16, rpt-1, rpt-5, rpy-1, rsp-2, rsp-3, rsp-4, rsp-8, sac-2, sad-1, sams-2, sas-1, sas-7, sax-3,
sbds-1, sbt-1, sca-1, scd-1, scl-17, scl-19, scm-1, scp-1, scrm-5, scyl-1, sdc-1, sdf-9, sdz-10, sdz-7, sec-11, sec-24.1, sedl-1, sel-9, selt-1.1, ser-2, ser-4, ser-7, set-16, set-23, set-26,
set-4, set-8, shc-1, shl-1, shpk-1, sipa-1, skr-1, slc-17.2, slc-25A46, slcr-46.2, sld-5, slo-1, sls-2.2, sls-2.4, sma-9, sms-2, snb-6, snr-1, snr-5, snrp-200, snrp-27, snrp-3, snt-3, snt-4, snt-6,
snu-13, snx-1, snx-3, snx-6, soap-1, soem-1, sop-2, sorf-2, spat-2, spc-1, spe-17, spe-4, spe-45, spig-15, spig-9, sqv-7, sqv-8, srab-10, srab-4, srb-15, srbc-15, srbc-26, srbc-27, srbc-30, srbc-64,
srbc-76, srd-1, srd-18, srd-3, srd-34, srd-59, srd-67, srd-68, srd-69, sre-54, srf-5, srg-10, srg-23, srg-28, srg-30, srg-39, srg-60, srg-61, srg-62, srh-100, srh-111, srh-138, srh-213, srh-215, srh-27,
srh-278, srh-288, srh-296, srh-31, srh-52, srh-61, srh-70, srh-8, sri-54, srj-40, srj-45, srj-6, srj-8, srj-9, srlf-2, srm-2, sro-1, srpr-2.2, srrt-1, srsx-19, srsx-35, srt-35, srt-42, srt-43, srt-63,
srt-68, srt-72, sru-27, sru-48, sru-6, srv-22, srv-3, srw-117, srw-118, srw-138, srw-14, srw-142, srw-26, srw-95, srx-17, srx-32, srx-59, srx-6, srx-63, srx-65, srx-7, srx-92, srxa-2, srz-23, srz-31,
srz-38, srz-48, srz-76, srz-79, sth-1, sti-1, stn-1, str-13, str-149, str-16, str-169, str-174, str-221, str-227, str-229, str-236, str-39, str-99, sucg-1, sue-1, sup-26, sup-36, sup-46, sut-6, svop-1,
swan-1, swsn-1, syd-1, syg-1, sym-4, syx-18, syx-7, T01C4.8, T01G6.10, T02D1.7, T02G6.11, T02G6.6, T02H6.8, T05A7.11, T05A7.7, T05B11.7, T05C1.3, T05D4.2, T05E12.10, T06D4.2, T07F8.4, T07H3.7, T08H10.3, T09A5.5, T09B4.5,
T09D3.3, T10C6.16, T11G6.7, T14B1.1, T14B4.8, T14G11.1, T15D6.11, T15D6.5, T15H9.5, T16A9.5, T19C3.2, T19C3.6, T20D4.20, T20D4.9, T20F5.6, T20F5.7, T20G5.9, T21C12.4, T22B3.3, T23B5.3, T23C6.4, T23F1.3, T24B8.3, T24D1.3, T24D5.6,
T24F1.4, T24H10.1, T25D3.4, T25E4.2, T25F10.3, T26A8.4, T26C11.3, T26C11.4, T26C11.8, T26E4.4, T27F6.7, T28A11.17, T28D6.5, T28F4.4, tac-1, taf-11.3, taf-6.1, taf-9, tag-120, tag-250, tag-68, tag-72, tax-6, tba-1, tbc-17,
tbc-18, tbc-8, tcl-2, tdp-1, tebp-1, tebp-2, timm-17B.1, tln-1, tmed-1, tmem-107, toe-4, tos-1, tpst-1, tra-1, tric-1B.2, trk-1, trpp-1, trpp-3, trr-1, try-14, try-16, tsct-1, tsp-13, tspo-1, tsr-1,
ttb-1, ttbk-4, ttc-7, ttll-12, ttr-1, ttx-7, tub-2, twk-2, twk-30, twk-46, twk-7, txdc-17, txt-1, txt-11, tyra-2, tyra-3, uaf-1, uba-1, ubc-15, ubc-18, ubc-22, ubc-6, ubc-9, ubh-1, ubq-1,
ucp-4, ufbp-1, ufd-1, ugt-14, ulp-2, unc-101, unc-103, unc-11, unc-13, unc-18, unc-26, unc-31, unc-32, unc-40, unc-43, unc-44, unc-51, unc-53, unc-57, unc-69, unc-70, unc-73, unc-75, unc-76, unc-77,
unc-79, unc-9, unc-97, usp-50, vbh-1, vet-6, vha-1, vha-10, vha-13, vha-17, vha-2, vha-20, vha-4, vha-8, vhl-1, vpr-1, vps-2, vps-25, vps-29, vps-36, vps-37, vps-50, vps-72, vti-1, W01G7.4,
W02A2.9, W02B3.3, W02B3.4, W02D7.9, W02D9.8, W03D8.3, W03F9.1, W03G9.9, W04A8.5, W04A8.6, W04C9.2, W04E12.5, W05B5.1, W05H12.2, W05H7.1, W06F12.3, W08E12.2, W08F4.11, W08F4.12, W09G12.9, W09G3.7, W10C8.5, wago-2, wago-5, wdfy-3,
wdr-37, wdr-48, wdr-5.1, wve-1, xbp-1, xpa-1, Y102A5C.27, Y102E9.3, Y105C5A.10, Y105C5A.14, Y105C5A.15, Y105E8A.1, Y105E8B.11, Y105E8B.6, Y106G6H.13, Y106G6H.8, Y110A2AL.5, Y111B2A.12, Y113G7A.12, Y116A8A.4, Y116A8C.19, Y116A8C.3, Y119C1B.1, Y119D3B.12, Y14H12B.1,
Y1A5A.1, Y20F4.4, Y22D7AL.7, Y23H5B.10, Y23H5B.2, Y24D9A.7, Y25C1A.2, Y32B12B.4, Y32H12A.6, Y35H6.3, Y37A1A.4, Y37D8A.26, Y37D8A.3, Y37F4.1, Y37F4.3, Y37F4.4, Y37F4.7, Y37H2A.1, Y37H2C.4, Y38C1AA.1, Y38C9B.3, Y38E10A.24, Y38F1A.7, Y38H6C.9, Y39A1A.22,
Y39A1A.3, Y39G10AR.11, Y40H7A.9, Y41C4A.7, Y41D4B.1, Y43F8B.2, Y43F8B.3, Y43F8C.15, Y43F8C.3, Y43F8C.5, Y43F8C.7, Y44A6D.5, Y44A6D.6, Y45G12B.2, Y45G5AM.9, Y46B2A.3, Y46E12BL.2, Y46G5A.15, Y47D7A.6, Y47G6A.26, Y47H9B.2, Y48G1C.8, Y49A10A.2, Y49G5B.1, Y4C6A.4,
Y50D4B.1, Y50D4C.6, Y51F10.4, Y51H4A.13, Y51H7BR.4, Y51H7C.13, Y51H7C.7, Y52B11A.4, Y53C12A.3, Y53F4B.17, Y53G8AL.3, Y54E10A.13, Y54E10BR.2, Y54E5A.5, Y54G11A.4, Y54G11A.7, Y54G2A.20, Y55B1AR.2, Y55B1AR.3, Y55D5A.1, Y55F3BR.6, Y55F3C.10, Y56A3A.16, Y57G11C.3, Y59C2A.2,
Y5H2A.1, Y61A9LA.3, Y64G10A.7, Y66C5A.2, Y67A10A.2, Y67A10A.7, Y67D8C.9, Y69A2AR.23, Y6B3B.9, Y6G8.5, Y71F9AL.1, Y71F9AL.8, Y71F9B.2, Y71G12B.23, Y71H2AM.1, Y71H2AM.20, Y73B3A.20, Y73B6BL.27, Y73C8C.4, Y73F8A.5, Y75B7AR.1, Y75B8A.13, Y75B8A.19, Y75B8A.8, Y77E11A.3,
Y77E11A.8, Y79H2A.3, Y7A5A.10, Y7A5A.8, Y82E9BL.2, Y82E9BR.14, Y82E9BR.20, Y8A9A.4, Y97E10C.1, Y9C9A.5, ykt-6, ZC13.1, ZC178.2, ZC190.10, ZC190.8, ZC204.14, ZC21.8, ZC239.20, ZC250.5, ZC317.1, ZC334.7, ZC395.11, ZC404.1, ZC443.2, zer-1,
zfh-2, zfp-3, zhp-4, zip-2, zip-6, zip-8, zipt-11, ZK1010.10, ZK1010.6, ZK1010.8, ZK1236.5, ZK1240.4, ZK1251.3, ZK1307.3, ZK1307.4, ZK1320.9, ZK154.6, ZK177.1, ZK185.1, ZK262.9, ZK287.1, ZK353.10, ZK353.9, ZK380.4, ZK39.10,
ZK470.2, ZK512.8, ZK54.3, ZK546.7, ZK563.7, ZK616.8, ZK632.9, ZK662.6, ZK673.11, ZK673.6, ZK688.5, ZK742.6, ZK783.3, ZK792.5, ZK809.9, ZK813.5, ZK84.5, ZK899.6, ZK899.7, ZK973.11, ZK973.9, znf-207, znf-782, zoo-1, ztf-6,
ztf-7, ztf-9, zyg-9

Genes expressed here: enriched, WBPaper00045974; WBPaper00061651 (114):
ceh-34, mod-5, F23H11.5, R04F11.2, nlp-80, tba-2, act-2, flp-19, gpb-1, par-5, F56F10.2, R04E5.7, C02B10.3, F31D4.5, apl-1, F15G9.1, nlp-81, cnb-1, ftt-2, C17G10.3, pkc-2, pugs-6, EGAP5.1, spe-15, F28F5.4,
gst-11, frpr-5, unc-1, F26F2.8, eya-1, ttx-3, ugt-50, R11F4.2, rpl-18, nlp-11, dop-5, F09B9.5, cla-1, snt-1, hmg-1.1, casy-1, C56G2.4, ZK616.1, dpy-23, Y47G6A.32, T10B5.4, pbs-4, ajm-1, pnc-1, gst-5,
tph-1, rgs-2, tsp-3, goa-1, eat-6, kin-36, shw-3, del-3, cat-1, gst-40, K02E10.6, F15B9.8, rgs-6, rig-3, nssp-41, mpz-1, glr-8, F54E4.3, acr-3, spv-1, rgs-7, sucl-1, tpan-1, H03E18.2, nssp-73,
nssp-70, rab-3, lon-2, pcbd-1, unc-115, nhr-239, ceh-2, F13H10.6, sto-4, upp-1, snt-5, tbb-2, T28D9.1, unc-86, rsp-6, rps-14, vdac-1, snb-1, apa-2, C54E4.4, unc-41, flp-34, unc-108, bas-1, mgl-1,
F46H5.3, clik-3, W05H12.1, npr-28, nrx-1, pbs-1, plp-1, F38H4.3, F13H10.1, ncam-1, nssp-51, clec-179, lgc-47, sng-1

Genes expressed here: enriched, WBPaper00061651 (120):
- F23A7.8 (Ovule protein)
- rpl-36 (Large ribosomal subunit protein eL36)
- C24A3.2 (Neuropeptide-like peptide 36)
- F40H3.1 (BTB domain-containing protein)
- unc-54 (Myosin-4)
- rps-15 (Small ribosomal subunit protein uS19)
- eef-1A.2 (Elongation factor 1-alpha)
- C05G5.7 (uncharacterized protein)
- cas-1 (Adenylyl cyclase-associated protein;C-CAP/cofactor C-like domain-containing protein)
- Y60A3A.21 (Conserved secreted protein)
- rpl-8 (Large ribosomal subunit protein uL2)
- rpl-24 (Large ribosomal subunit protein eL24)
- pgp-5 (P-GlycoProtein related)
- cyn-7 (Peptidyl-prolyl cis-trans isomerase 7)
- rpl-9 (Large ribosomal subunit protein uL6)
- rpl-13A (Large ribosomal subunit protein uL13)
- F53A2.1 (DUF19 domain-containing protein)
- F17A9.4 (NADH:flavin oxidoreductase/NADH oxidase N-terminal domain-containing protein)
- rps-5 (Small ribosomal subunit protein uS7)
- slt-1 (Slit homolog 1 protein)
- ZK380.6 (uncharacterized protein)
- his-72 (Histone H3.3 type 2)
- rab-37 (RAB family)
- ran-1 (GTP-binding nuclear protein ran-1)
- K10C2.2 (Gustatory receptor)
- ndfl-4
- ins-29 (INSulin related)
- rpl-23 (Large ribosomal subunit protein uL14)
- rps-26 (Small ribosomal subunit protein eS26)
- rpl-5 (Large ribosomal subunit protein uL18)
- Y57E12AL.6 (uncharacterized protein)
- nlp-79 (Neuropeptide-Like Protein)
- C15H9.9 (Protein sleepless)
- daf-41 (Co-chaperone protein daf-41)
- pas-2 (Proteasome subunit alpha type-2)
- rps-19 (Small ribosomal subunit protein eS19)
- rps-4 (Small ribosomal subunit protein eS4)
- cey-1 (CSD domain-containing protein)
- gipc-1 (PDZ domain-containing protein)
- rps-28 (Small ribosomal subunit protein eS28)
- flp-4 (FMRF-Like Peptide)
- F26A10.2 (C2H2-type domain-containing protein)
- C50B8.6 (uncharacterized protein)
- rpt-2 (putative 26S proteasome regulatory subunit 4)
- C37C3.12 (Pituitary tumor-transforming gene 1 protein-interacting protein)
- rpl-11.2 (Large ribosomal subunit protein uL5B)
- rps-3A (Small ribosomal subunit protein eS1)
- rpl-37.1 (Ribosomal protein L37)
- C34B4.3 (G_PROTEIN_RECEP_F1_2 domain-containing protein)
- rps-25 (Small ribosomal subunit protein eS25)
- rnp-7 (U1 small nuclear ribonucleoprotein 70 kDa)
- rpl-15 (Large ribosomal subunit protein eL15)
- Y37D8A.16 (MARVEL domain-containing protein)
- rps-24 (Small ribosomal subunit protein eS24)
- flwr-1 (Calcium channel flower)
- lep-5 (ncRNA)
- C46A5.6 (uncharacterized protein)
- pas-7 (Proteasome subunit alpha type-3)
- act-3 (Actin-3)
- rps-3 (Small ribosomal subunit protein uS3)
- lin-15B (Protein lin-15B)
- ND4 (NADH dehydrogenase subunit 4)
- ucr-2.1 (Peptidase_M16 domain-containing protein)
- T25F10.4 (Neur_chan_LBD domain-containing protein)
- F23A7.4 (RT_RNaseH_2 domain-containing protein)
- T02E9.5 (uncharacterized protein)
- rps-17 (Small ribosomal subunit protein eS17)
- comt-3 (Catechol O-methyltransferase domain-containing protein 1)
- rpl-27A (Large ribosomal subunit protein uL15)
- rps-11 (Small ribosomal subunit protein uS17)
- rps-15A (Ribosomal Protein, Small subunit)
- rps-29 (Small ribosomal subunit protein uS14)
- twf-2 (Twinfilin)
- rpl-14 (Large ribosomal subunit protein eL14)
- C50B8.4 (t-SNARE coiled-coil homology domain-containing protein)
- pgp-14 (P-glycoprotein 14)
- flp-21 (GLGPRPLRF-amide)
- ucr-2.2 (Peptidase M16 N-terminal domain-containing protein)
- gst-7 (putative glutathione S-transferase 7)
- cmd-1 (Calmodulin;EF-hand domain-containing protein)
- rpl-10L (Large ribosomal subunit protein uL16)
- del-7 (Acid-sensing ion channel 1-like)
- F55D12.5 (Activin_recp domain-containing protein;Serine/threonine-protein kinase kinx)
- rpl-34 (Large ribosomal subunit protein eL34)
- rpn-11 (26S proteasome non-ATPase regulatory subunit 14)
- rpl-31 (Large ribosomal subunit protein eL31)
- rpl-6 (Large ribosomal subunit protein eL6)
- del-8 (DEgenerin Like)
- rps-18 (Small ribosomal subunit protein uS13)
- rpl-30 (Large ribosomal subunit protein eL30)
- gpc-2 (G protein gamma domain-containing protein)
- rpl-26 (Large ribosomal subunit protein uL24)
- tts-2 (ncRNA)
- rpl-28 (Large ribosomal subunit protein eL28)
- rps-7 (Small ribosomal subunit protein eS7)
- rpl-18A (Large ribosomal subunit protein eL20)
- smo-1 (Small ubiquitin-related modifier)
- rplp-2.2 (Large ribosomal subunit protein P2)
- rps-13 (Small ribosomal subunit protein uS15)
- ubq-2 (Ubiquitin)
- rpl-7 (Large ribosomal subunit protein uL30)
- F48A9.2 (SH2 domain-containing protein)
- unc-119 (Protein unc-119)
- glh-1 (ATP-dependent RNA helicase glh-1)
- MTCE.7
- rpl-36A (Large ribosomal subunit protein eL42)
- fau-1 (Ubiquitin-like domain-containing protein)
- rps-10 (Plectin/eS10 N-terminal domain-containing protein)
- rpl-22 (Large ribosomal subunit protein eL22)
- ND6 (NADH dehydrogenase subunit 6)
- rpl-4 (Large ribosomal subunit protein uL4)
- rack-1 (Small ribosomal subunit protein RACK1)
- tppp-1 (Tubulin polymerization-promoting protein homolog)
- rps-27 (Small ribosomal subunit protein eS27)
- B0205.14 (CX domain-containing protein)
- rpl-38 (Large ribosomal subunit protein eL38)
- rpl-21 (Large ribosomal subunit protein eL21)
- rps-9 (Small ribosomal subunit protein uS4)
- lin-42 (PAS domain-containing protein;Period protein homolog lin-42)
- F59C12.4 (uncharacterized protein)

Further genes annotated to more specific terms (92):
- ceh-48 (One cut domain family member)
- C35E7.2 (Reverse transcriptase domain-containing protein)
- T05F1.7 (Coiled-coil domain-containing protein 13)
- F19C6.4 (Peptidase_M13 domain-containing protein;Peptidase_M13_N domain-containing protein)
- ceh-38 (Homeobox protein ceh-38;One cut domain family member)
- T05A7.6 (Protein kinase domain-containing protein)
- frpr-6 (G-protein coupled receptors family 1 profile domain-containing protein)
- hlh-3 (Helix-loop-helix protein 3)
- idpc-7 (Intrinsically Disordered Protein, class C)
- dkf-1 (Serine/threonine-protein kinase dkf-1)
- rga-6 (Rho-GAP domain-containing protein)
- scd-2 (ALK tyrosine kinase receptor homolog scd-2)
- crb-3 (Syndecan)
- R02E12.12 (RING-type domain-containing protein)
- tbx-2 (T-box protein 2)
- ntc-1 (Nematocin)
- nlp-18 (Neuropeptide-Like Protein)
- cal-1 (Calmodulin-like protein;EF-hand domain-containing protein)
- vab-2 (Ephrin RBD domain-containing protein)
- unc-47 (Vesicular GABA transporter)
- irld-36 (Receptor L-domain domain-containing protein)
- ins-10 (INSulin related)
- ceh-30 (Homeobox protein ceh-30)
- egl-46 (Transcription factor egl-46)
- tsp-17 (Tetraspanin-17)
- R11G10.3 (Serpentine Receptor, class Z)
- npr-15 (Neuropeptide receptor 15)
- F57B1.6 (CASP-like protein;Serpentine Receptor, class T)
- lin-1 (ETS domain-containing protein)
- srsx-20 (pseudo)
- gpa-18 (G Protein, Alpha subunit)
- ins-25 (INSulin related)
- hot-7 (Homolog of Odr-2 (Two))
- W07G4.5 (RILP-like protein 1)
- mct-6 (Major facilitator superfamily (MFS) profile domain-containing protein)
- ZK1290.14 (Ovule protein)
- F58B4.2 (Cytochrome b5 heme-binding domain-containing protein)
- nhr-105 (Nuclear Hormone Receptor family)
- irld-34 (Protein irld-34)
- C51E3.10 (DUF3149 domain-containing protein)
- dkf-2 (Serine/threonine-protein kinase dkf-2)
- ced-3 (Cell death protein 3 subunit p17)
- C08G5.6 (7TM_GPCR_Srx domain-containing protein)
- nhr-186 (Nuclear Hormone Receptor family)
- twk-3 (Potassium channel domain-containing protein)
- idpc-6 (Intrinsically Disordered Protein, class C)
- W02H3.3 (DUF148 domain-containing protein)
- spp-12 (Saposin B-type domain-containing protein)
- nssp-66 (uncharacterized protein)
- eat-4 (Major facilitator superfamily (MFS) profile domain-containing protein;putative vesicular glutamate transporter eat-4)
- ptps-1 (Putative 6-pyruvoyl tetrahydrobiopterin synthase)
- gpla-1 (Bursicon)
- C33E10.3 (pseudo)
- srv-7 (Serpentine Receptor, class V)
- T10B10.4 (Glycine N-acyltransferase-like protein)
- R02E12.4 (Tektin)
- ceh-41 (Homeobox domain-containing protein)
- C05E4.15 (F-box domain-containing protein)
- F45D3.2 (Branchpoint-bridging protein;Homeobox domain-containing protein)
- qdpr-1 (Dihydropteridine reductase)
- C32F10.4 (uncharacterized protein)
- idpc-5 (Intrinsically Disordered Protein, class C)
- ins-28 (INSulin related)
- F42H10.3 (LIM and SH3 domain protein F42H10.3)
- nhr-194 (pseudo)
- F42A9.18 (ncRNA)
- nlp-3 (Neuropeptide-Like Protein)
- K11E4.6 (G_PROTEIN_RECEP_F1_2 domain-containing protein)
- ceh-100 (Homeobox domain-containing protein)
- madd-2 (E3 ubiquitin-protein ligase TRIM9)
- egl-18 (Putative transcription factor egl-18)
- slc-17.4 (Major facilitator superfamily (MFS) profile domain-containing protein)
- nlp-19 (Neuropeptide-Like Protein)
- cat-4 (GTP cyclohydrolase 1)
- ceh-44 (Homeobox protein cut-like ceh-44)
- cav-1 (Caveolin;Caveolin-1)
- B0198.2 (Transmembrane protein 196)
- F13H8.1 (Enhancer of polycomb-like protein)
- lin-41 (Protein lin-41)
- dop-3 (Dopamine receptor 3)
- pezo-1 (Piezo-type mechanosensitive ion channel component 1)
- aho-3 (Alpha/beta hydrolase domain-containing protein aho-3)
- ceh-74 (Homeobox domain-containing protein)
- sru-39 (Serpentine Receptor, class T)
- ceh-82 (Homeobox domain-containing protein)
- srz-69 (Serpentine Receptor, class Z)
- col-182 (pseudo)
- Y9D1A.2 (pseudo)
- F22B5.4 (Mitochondrial cytochrome c oxidase subunit VIa)
- F59A7.14 (ORF3)
- scly-1 (Selenocysteine lyase)
- glr-10 (PBPe domain-containing protein)
